Organism: Homo sapiens
Source: miEAA, NPInter mature

microRNAs (24):
- hsa-miR-1184
- hsa-miR-1286
- hsa-miR-15b-3p
- hsa-miR-455-3p
- hsa-miR-573
- hsa-miR-3186-3p
- hsa-miR-4300
- hsa-miR-2115-3p
- hsa-miR-549a-3p
- hsa-miR-138-2-3p
- hsa-miR-877-3p
- hsa-miR-125b-2-3p
- hsa-miR-596
- hsa-miR-1299
- hsa-miR-1288-3p
- hsa-miR-4299
- hsa-miR-513b-5p
- hsa-miR-3156-5p
- hsa-miR-1237-3p
- hsa-miR-641
- hsa-miR-186-3p
- hsa-miR-1204
- hsa-miR-920
- hsa-miR-568

microRNA set: FAM193A
